Organism: Homo sapiens
Source: Alliance of Genome Resources disease annotations
Evidence codes: IAGP association of genotype and phenotype; IDA direct assay; IEA electronic annotation; IEP expression pattern; IMP mutant phenotype

Associated genes (80):
- ABCB1 (ATP binding cassette subfamily B member 1): marker, IEP PMID:22223515
- ADRB2 (adrenoceptor beta 2): implicated, IAGP PMID:17621827
- ALOX12 (arachidonate 12-lipoxygenase, 12S type): marker, IEP PMID:20554417
- ALOX15 (arachidonate 15-lipoxygenase): marker, IEP PMID:20554417
- ALOX5 (arachidonate 5-lipoxygenase): marker, IEP PMID:15940133
- ANG (angiogenin): marker, IEP PMID:21711968
- ANXA1 (annexin A1): marker, IEP PMID:20549082
- BDNF (brain derived neurotrophic factor): marker, IEP PMID:19958603
- CAT (catalase): marker, IEP PMID:16287205
- CCL1 (C-C motif chemokine ligand 1): marker, IEP PMID:20598643
- CCL11 (C-C motif chemokine ligand 11): marker, IEP PMID:10415058
- CCL2 (C-C motif chemokine ligand 2): marker, IEP PMID:22287435
- CCL20 (C-C motif chemokine ligand 20): marker, IEP PMID:19027509; IEP PMID:22287435
- CCL24 (C-C motif chemokine ligand 24): marker, IEP PMID:10415058
- CCL26 (C-C motif chemokine ligand 26): marker, IEP PMID:21303604
- CCR2 (C-C motif chemokine receptor 2): marker, IEP PMID:22287435
- CCR6 (C-C motif chemokine receptor 6): marker, IEP PMID:22287435
- CHIA (chitinase acidic): marker, IEP PMID:16871939; IEP PMID:19786213 | implicated, IDA PMID:21711963
- CHIT1 (chitinase 1): marker, IEP PMID:19786213 | implicated, IDA PMID:21711963
- CRLF2 (cytokine receptor like factor 2): marker, IEP PMID:20924287
- CXCL1 (C-X-C motif chemokine ligand 1): marker, IEP PMID:19178793
- CYSLTR1 (cysteinyl leukotriene receptor 1): marker, IEP PMID:16689996; IEP PMID:16739673 | implicated, IMP PMID:11591188
- DMBT1 (deleted in malignant brain tumors 1): marker via orthology, IEA based on Dmbt1 (Rno)
- EGR1 (early growth response 1): marker, IEP PMID:19158123
- FAS (Fas cell surface death receptor): marker, IEP PMID:15283292
- FGF1 (fibroblast growth factor 1): marker, IEP PMID:16720444
- FGF2 (fibroblast growth factor 2): marker, IEP PMID:16720444
- GSTM1 (glutathione S-transferase mu 1): implicated, IAGP PMID:16550944
- GSTT1 (glutathione S-transferase theta 1): implicated, IAGP PMID:18066575; IAGP PMID:19701760
- HGF (hepatocyte growth factor): marker, IEP PMID:16982975
- HLA-B (major histocompatibility complex, class I, B): implicated, IAGP PMID:18922348
- HLA-DQA1 (major histocompatibility complex, class II, DQ alpha 1): implicated, IAGP PMID:16890076; IAGP PMID:10718431
- HLA-DQB1 (major histocompatibility complex, class II, DQ beta 1): implicated, IAGP PMID:16890076; IAGP PMID:10718431
- HLA-DRB1 (major histocompatibility complex, class II, DR beta 1): implicated, IAGP PMID:10718431
- ICAM1 (intercellular adhesion molecule 1): marker, IEP PMID:11593541
- IFNG (interferon gamma): marker, IEP PMID:9149164
- IGF1 (insulin like growth factor 1): marker, IEP PMID:18202785
- IL10 (interleukin 10): marker, IEP PMID:22462754
- IL13 (interleukin 13): marker, IEP PMID:23969075
- IL16 (interleukin 16): marker, IEP PMID:17431659
- IL17A (interleukin 17A): marker, IEP PMID:20506642; IEP PMID:21091665; IEP PMID:29311948
- IL17F (interleukin 17F): marker, IEP PMID:29311948
- IL1A (interleukin 1 alpha): implicated, IAGP PMID:17638785; IAGP PMID:12752325
- IL21 (interleukin 21): marker, IEP PMID:29311948
- IL22 (interleukin 22): marker, IEP PMID:29311948
- IL5RA (interleukin 5 receptor subunit alpha): marker, IEP PMID:12752323
- IL9 (interleukin 9): marker, IEP PMID:15007348
- ITGAL (integrin subunit alpha L): marker, IEP PMID:11593541
- JUN (Jun proto-oncogene, AP-1 transcription factor subunit): marker, IEP PMID:19158123
- KDR (kinase insert domain receptor): marker, IEP PMID:12515274
- LEPR (leptin receptor): marker, IEP PMID:20422702
- MBL2 (mannose binding lectin 2): marker, IEP PMID:19593977
- MET (MET proto-oncogene, receptor tyrosine kinase): marker, IEP PMID:16982975
- MMP1 (matrix metallopeptidase 1): marker, IEP PMID:23064462
- MMP2 (matrix metallopeptidase 2): marker, IEP PMID:21305560; IEP PMID:23064462
- MMP9 (matrix metallopeptidase 9): marker, IEP PMID:23987197; IEP PMID:23064462 | implicated, IAGP PMID:19958602
- MUC5AC (mucin 5AC, oligomeric mucus/gel-forming): marker, IEP PMID:15715404
- NOS2 (nitric oxide synthase 2): implicated, IAGP PMID:18714530 | marker, IEP PMID:12762002; IEP PMID:20554417
- NOS3 (nitric oxide synthase 3): marker, IEP PMID:15942806
- PDE4D (phosphodiesterase 4D): implicated, IAGP PMID:24142618
- PLAUR (plasminogen activator, urokinase receptor): marker, IEP PMID:21711960
- PON1 (paraoxonase 1): marker, IEP PMID:23238704
- PPP1R9B (protein phosphatase 1 regulatory subunit 9B): marker, IEP PMID:18391768
- PTGDR2 (prostaglandin D2 receptor 2): marker, IEP PMID:36466917
- PTGS1 (prostaglandin-endoperoxide synthase 1): marker, IEP PMID:16517580
- PTGS2 (prostaglandin-endoperoxide synthase 2): marker, IEP PMID:16517580
- SOD1 (superoxide dismutase 1): marker, IEP PMID:16540901; IEP PMID:23921602
- SOD2 (superoxide dismutase 2): marker, IEP PMID:23921602
- SOD3 (superoxide dismutase 3): marker, IEP PMID:16540901
- STAT3 (signal transducer and activator of transcription 3): implicated, IDA PMID:22959364
- TGFB1 (transforming growth factor beta 1): marker, IEP PMID:12761968; IEP PMID:18423831; IEP PMID:23406597
- TLR2 (toll like receptor 2): marker, IEP PMID:15836755
- TLR4 (toll like receptor 4): marker, IEP PMID:23157229
- TLR7 (toll like receptor 7): marker, IEP PMID:23157229
- TNC (tenascin C): marker, IEP PMID:12916355
- TNF (tumor necrosis factor): implicated, IAGP PMID:17638785
- TNFRSF1A (TNF receptor superfamily member 1A): marker, IEP PMID:19095579
- TNFRSF1B (TNF receptor superfamily member 1B): marker, IEP PMID:19095579
- TSLP (thymic stromal lymphopoietin): marker, IEP PMID:20924287
- VEGFA (vascular endothelial growth factor A): marker, IEP PMID:12761968

Further genes annotated to more specific terms (141):
- GSDMB (gasdermin B)
- CYP2C19 (cytochrome P450 family 2 subfamily C member 19)
- GSTP1 (glutathione S-transferase pi 1)
- LTA (lymphotoxin alpha)
- TXNL4A (thioredoxin like 4A)
- PRG2 (proteoglycan 2, pro eosinophil major basic protein)
- APOA4 (apolipoprotein A4)
- LPP (LIM domain containing preferred translocation partner in lipoma)
- IRAK4 (interleukin 1 receptor associated kinase 4)
- IL13RA2 (interleukin 13 receptor subunit alpha 2)
- CD8A (CD8 subunit alpha)
- MUC1 (mucin 1, cell surface associated)
- TACR1 (tachykinin receptor 1)
- CMA1 (chymase 1)
- PCDH1 (protocadherin 1)
- IL6 (interleukin 6)
- MUC5B (mucin 5B, oligomeric mucus/gel-forming)
- CDKN1A (cyclin dependent kinase inhibitor 1A)
- IL18 (interleukin 18)
- EMSY (EMSY transcriptional repressor, BRCA2 interacting)
- BDKRB2 (bradykinin receptor B2)
- TLR3 (toll like receptor 3)
- MS4A2 (membrane spanning 4-domains A2)
- HBB (hemoglobin subunit beta)
- CRHR1 (corticotropin releasing hormone receptor 1)
- SCGB1A1 (secretoglobin family 1A member 1)
- TAP1 (transporter 1, ATP binding cassette subfamily B member)
- BDKRB1 (bradykinin receptor B1)
- MIR19A (microRNA 19a)
- TBXA2R (thromboxane A2 receptor)
- F2 (coagulation factor II, thrombin)
- CD40LG (CD40 ligand)
- MFN1 (mitofusin 1)
- CASP1 (caspase 1)
- HLA-G (major histocompatibility complex, class I, G)
- CD274 (CD274 molecule)
- IFNGR1 (interferon gamma receptor 1)
- NGFR (nerve growth factor receptor)
- C5AR1 (complement C5a receptor 1)
- CLEC16A (C-type lectin domain containing 16A)
- ADIPOQ (adiponectin, C1Q and collagen domain containing)
- WDR36 (WD repeat domain 36)
- CCL5 (C-C motif chemokine ligand 5)
- CCR5 (C-C motif chemokine receptor 5)
- SOX2 (SRY-box transcription factor 2)
- CD86 (CD86 molecule)
- SERPINE1 (serpin family E member 1)
- C4A (complement C4A (Chido/Rodgers blood group))
- IL1R1 (interleukin 1 receptor type 1)
- ERCC1 (ERCC excision repair 1, endonuclease non-catalytic subunit)
- IL4R (interleukin 4 receptor)
- FGA (fibrinogen alpha chain)
- SMARCB1 (SWI/SNF related BAF chromatin remodeling complex subunit B1)
- CXCR1 (C-X-C motif chemokine receptor 1)
- RNASE3 (ribonuclease A family member 3)
- SCGB3A2 (secretoglobin family 3A member 2)
- HDC (histidine decarboxylase)
- GPX3 (glutathione peroxidase 3)
- CD28 (CD28 molecule)
- IL3 (interleukin 3)
- F2RL1 (F2R like trypsin receptor 1)
- IL22RA1 (interleukin 22 receptor subunit alpha 1)
- LTC4S (leukotriene C4 synthase)
- CCL17 (C-C motif chemokine ligand 17)
- IGHE (immunoglobulin heavy constant epsilon)
- CX3CL1 (C-X3-C motif chemokine ligand 1)
- NR3C1 (nuclear receptor subfamily 3 group C member 1)
- SFTPD (surfactant protein D)
- TLR8 (toll like receptor 8)
- ITGB2 (integrin subunit beta 2)
- PDGFB (platelet derived growth factor subunit B)
- FCER1A (Fc epsilon receptor Ia)
- IL12RB1 (interleukin 12 receptor subunit beta 1)
- EDN1 (endothelin 1)
- PRDM1 (PR/SET domain 1)
- FIS1 (fission, mitochondrial 1)
- CCL7 (C-C motif chemokine ligand 7)
- IL33R (interleukin 33 receptor)
- IL25 (interleukin 25)
- TLR9 (toll like receptor 9)
- NGF (nerve growth factor)
- IL4 (interleukin 4)
- GSTO1 (glutathione S-transferase omega 1)
- TLR6 (toll like receptor 6)
- CLU (clusterin)
- NTRK1 (neurotrophic receptor tyrosine kinase 1)
- IL2 (interleukin 2)
- ALOX5AP (arachidonate 5-lipoxygenase activating protein)
- PTGER2 (prostaglandin E receptor 2)
- CTLA4 (cytotoxic T-lymphocyte associated protein 4)
- ANXA2 (annexin A2)
- CCL13 (C-C motif chemokine ligand 13)
- PLAU (plasminogen activator, urokinase)
- CDC42 (cell division cycle 42)
- BCL2 (BCL2 apoptosis regulator)
- CD40 (CD40 molecule)
- MIF (macrophage migration inhibitory factor)
- XPC (XPC complex subunit, DNA damage recognition and repair factor)
- TNS1 (tensin 1)
- IL23R (interleukin 23 receptor)
- CFTR (CF transmembrane conductance regulator)
- IL1RN (interleukin 1 receptor antagonist)
- CXCL5 (C-X-C motif chemokine ligand 5)
- FLG (filaggrin)
- FCGR3A (Fc gamma receptor IIIa)
- TP53 (tumor protein p53)
- PRKG1 (protein kinase cGMP-dependent 1)
- CCL22 (C-C motif chemokine ligand 22)
- CFB (complement factor B)
- CCL4 (C-C motif chemokine ligand 4)
- PPARG (peroxisome proliferator activated receptor gamma)
- NOD1 (nucleotide binding oligomerization domain containing 1)
- PRKRA (protein activator of interferon induced protein kinase EIF2AK2)
- TLR5 (toll like receptor 5)
- LEP (leptin)
- CRHR2 (corticotropin releasing hormone receptor 2)
- ADAM33 (ADAM metallopeptidase domain 33)
- C3AR1 (complement C3a receptor 1)
- RORA (RAR related orphan receptor A)
- CXCR2 (C-X-C motif chemokine receptor 2)
- CYP2D6 (cytochrome P450 family 2 subfamily D member 6 (gene/pseudogene))
- SMCHD1 (structural maintenance of chromosomes flexible hinge domain containing 1)
- CCR3 (C-C motif chemokine receptor 3)
- C3 (complement C3)
- CD14 (CD14 molecule)
- NOD2 (nucleotide binding oligomerization domain containing 2)
- IL1B (interleukin 1 beta)
- TBX21 (T-box transcription factor 21)
- CYSLTR2 (cysteinyl leukotriene receptor 2)
- NPSR1 (neuropeptide S receptor 1)
- GLCCI1 (glucocorticoid induced 1)
- SFTPA1 (surfactant protein A1)
- CCL8 (C-C motif chemokine ligand 8)
- MIR614 (microRNA 614)
- IL5 (interleukin 5)
- CXCL6 (C-X-C motif chemokine ligand 6)
- OPA1 (OPA1 mitochondrial dynamin like GTPase)
- CYP27B1 (cytochrome P450 family 27 subfamily B member 1)
- HMOX1 (heme oxygenase 1)
- DNAH5 (dynein axonemal heavy chain 5)
- CDHR3 (cadherin related family member 3)

Disease: nose disease
Disorders of the nose, general or unspecified.
Identifier: DOID:2825
Synonyms: disorder of the nose; nasal disease; Nasal Diseases; Nasal Disorder; nasal disorders; nose diseases
Parent terms: is a Otorhinolaryngologic Diseases; is a upper respiratory tract disease
Child terms with annotated genes: rhinoscleroma (2); paranasal sinus disease (38); nasal cavity disease (179); Nasal Polyps (3); Nose Neoplasms (13)
